ZNF304 (zinc finger protein 304)
Homo sapiens, ChEA3 tissue library, heart

Content: genes co-expressed with the factor in samples of this tissue

Co-expressed genes (300):
ZNF615, LONP2, ZBTB1, ZNF548, ZNF17, ZNF256, AP5M1, MCPH1, DHX29, FBXW11, CUL5, POLR2B, MFAP3, DYRK3, PEX1, SPTY2D1, ZNF12, ZNF529, ZNF549, KRIT1, QTMAN, MORC3, WARS2, EDRF1, THUMPD3,
ZNF14, DIS3L, ZNF880, RRN3, AGGF1, FBXO25, ZNF776, CDC40, ZNF211, ZNF181, ACVR2A, ATF2, ZNF433, ZNF790, ARK2N, ZRANB1, ZNF75D, GK, ZNF432, ZNF44, GNB4, TTC21B, NSUN3, DNAJC27, ZNF614,
HEATR3, RAB11FIP2, LSG1, ZNF140, RAB28, THAP9, EPC2, ERCC8, ATOSA, ERAP1, KIAA1143, FBXO34, ZNF470, EXD2, MIA3, UBE2Q2, ITCH, PNRC2, PIK3R4, MTERF1, MIER3, PRDM4, UHRF2, SHQ1, ZNF28,
STARD13, STAM, YOD1, GPATCH2L, CREB1, ZNF41, ARMC8, NRIP1, ZNF16, POLK, ZNF33A, EIF2AK3, OSGEPL1, COG3, ZNF79, WASHC2C, ZNF569, MTRF1L, CCT6A3P, ANKFY1, TAF5L, METTL6, KBTBD2, CSNK1A1, ZNF480,
FAM13A, BTBD3, ZNF543, CASP7, ZNF132, SYNJ2BP, RBAK, RNF19A, MCM3AP, PPP3CC, ZBTB35, USP6NL, C2orf69, ZNF394, HYCC2, RAD50, INO80D, MMAA, SHLD2, LRRC58, ZSCAN32, NARS2, EIF2A, CEPT1, ZNF415,
DNAAF10, TAF9B, ELOA, ZNF546, API5, CBLL1, GLUD1, RNF185, KAT6B, KRABD5, LMBR1, ZNF845, RBM48, NAF1, ZNF329, GIGYF2, NMNAT1, MTO1, FAM120AOS, ZNF658, USP10, IBTK, WASHC5, TBCE, ZNF700,
ERCC6L2, ZNF736, DMAC2L, CSNK2A1, MIA2, NOL10, HEMK2, WRN, SKIC8, SMAD5, ZNF275, DYRK2, GDE1, ZNF829, DHX57, CCNT2, SLC25A53, SETMAR, IMPA1, ZNF22, ANKRD18EP, HMGN4, DPY19L4, NBN, MOSMO,
ZNF551, POT1, CYLD, TMEM33, THUMPD1, BLZF1, FBXL3, ZNF416, CDC27, HAUS2, UBE4A, ZNF805, DET1, EML1, MTHFD2L, FOXJ3, ERI2, EPC1, DENND6A, AGK, ZDHHC17, GUF1, FASTKD2, PRORP, GPHN,
ZMYM4, EXOC8, ZSCAN26, NANP, SNX16, ZC3HC1, ZNF595, ZNF322, ZFP3, ASXL2, ELMO2, WASHC2A, GABPB1, STAM2, ZNF701, ZNF721, POLR1E, SEPSECS, CLCN6, MKLN1, FAM220A, ZMYM5, TRNT1, CRY1, LSM11,
SIAH1, ARFGEF1, PNPLA8, RPL7L1, SLC25A16, BRMS1L, STXBP3, MARCHF8, THAP12, ZNF420, WDR20, ZNF225, TRIM37, KPNA6, ZNF623, ALS2, HBP1, IFT70A, VPS54, ZNF780B, ZNF502, ZNF836, DYNC1LI2, ATP11B, PUS7L,
SUZ12, ETV3, NUP98, RP11-488L18.4, ZBTB6, GANC, ANGEL2, HSPA14, DYRK1A, DCTN6, DDX19A, NAB1, ZNF823, SMU1, TSTD2, ZNF230, GZF1, AEBP2, MSANTD4, ZNF717, USP30, USP8, FAM168A, ZNF613, STN1,
VPS52, KIF13B, STX17, JAZF1, ZNF254, LRRC40, PIK3CA, GORAB, WDR89, DTWD1, FAM204A, PHLPP2, ULK2, GTF2IRD2B, ZNF510, RRN3P1, XIAP, RSRC1, OPA1, ZFR, TECPR2, ZNF773, CTD-2554C21.2, PPP4R3A, MAPK8
